# azoospermia

Organism: Homo sapiens
Source: Rat Genome Database disease ontology annotations
Evidence codes: EXP inferred from experiment; IAGP association of genotype and phenotype; IEP expression pattern; ISO sequence orthology; ISS sequence or structural similarity

A male infertility disease characterized by the absence of any measurable level of sperm in semen.

Genes annotated directly (17):
- GOPC (golgi associated PDZ and coiled-coil motif containing): ISS from MouseDO
- FANCM (FA complementation group M): IAGP from ClinVar PMID:17289582
- BCL2L2 (BCL2 like 2): ISO PMID:9770502
- BRDT (bromodomain testis associated): IEP PMID:22035730 | susceptibility, IAGP PMID:22016351
- MIR506 (microRNA 506): EXP from CTD PMID:27107421
- SYCP3 (synaptonemal complex protein 3): EXP from CTD PMID:14643120; ISS from MouseDO
- BCL2 (BCL2 apoptosis regulator): EXP from CTD PMID:20610805
- ALB (albumin): EXP from CTD PMID:27289041
- KASH5 (KASH domain containing 5): IAGP from ClinVar PMID:25741868
- BSCL2 (BSCL2 lipid droplet biogenesis associated, seipin): ISO PMID:25934999
- MCMDC2 (minichromosome maintenance domain containing 2): IAGP from ClinVar; IAGP from ClinVar PMID:25741868
- AR (androgen receptor): IAGP from ClinVar PMID:10946887; IAGP from ClinVar PMID:17970778; IAGP from ClinVar PMID:25500996; 1 more
- EPAS1 (endothelial PAS domain protein 1): ISO PMID:14608355
- CFTR (CF transmembrane conductance regulator): EXP from CTD PMID:10856487; IAGP from ClinVar PMID:11280952; IAGP from ClinVar PMID:1284639; 2 more
- ERCC1 (ERCC excision repair 1, endonuclease non-catalytic subunit): susceptibility, IAGP PMID:18616887
- HSD17B10 (hydroxysteroid 17-beta dehydrogenase 10): ISO PMID:9851691
- NR5A1 (nuclear receptor subfamily 5 group A member 1): IAGP from ClinVar PMID:25741868

Genes annotated directly: IAGP from ClinVar (10):
- DAZL (deleted in azoospermia like)
- DDX25 (DEAD-box helicase 25)
- DMC1 (DNA meiotic recombinase 1)
- HENMT1 (HEN methyltransferase 1)
- HFM1 (helicase for meiosis 1)
- MOV10L1 (Mov10 like RNA helicase 1)
- REC8 (REC8 meiotic cohesin complex component)
- TDRD9 (tudor domain containing 9)
- TDRKH (tudor and KH domain containing)
- TERB1 (telomere repeat binding bouquet formation protein 1)

Further genes annotated to more specific terms (37):
- ADGRG2 (adhesion G protein-coupled receptor G2)
- AXDND1 (axonemal dynein light chain domain containing 1)
- BRCA2 (BRCA2 DNA repair associated)
- C14orf39 (chromosome 14 open reading frame 39)
- CLDN2 (claudin 2)
- DDX3Y (DEAD-box helicase 3 Y-linked)
- DMRT1 (doublesex and mab-3 related transcription factor 1)
- FBN1 (fibrillin 1)
- FOXP3 (forkhead box P3)
- KCNQ1 (potassium voltage-gated channel subfamily Q member 1)
- KLHL10 (kelch like family member 10)
- LMNA (lamin A/C)
- M1AP (meiosis 1 associated protein)
- MEIOB (meiosis specific with OB-fold)
- MSH4 (mutS homolog 4)
- MSH6 (mutS homolog 6)
- MYBPC3 (myosin binding protein C3)
- PNLDC1 (PARN like ribonuclease domain containing exonuclease 1)
- RAD21L1 (RAD21 cohesin complex component like 1)
- RNF212 (ring finger protein 212)
- RPL10L (ribosomal protein L10 like)
- SCARF2 (scavenger receptor class F member 2)
- SLC26A8 (solute carrier family 26 member 8)
- SPO11 (SPO11 initiator of meiotic double strand breaks)
- SRSF6 (serine and arginine rich splicing factor 6)
- STAG3 (STAG3 cohesin complex component)
- SYCE1 (synaptonemal complex central element protein 1)
- TDRD12 (tudor domain containing 12)
- TERB2 (telomere repeat binding bouquet formation protein 2)
- TEX11 (testis expressed 11)
- TEX14 (testis expressed 14, intercellular bridge forming factor)
- TEX15 (testis expressed 15, meiosis and synapsis associated)
- TNNI3 (troponin I3, cardiac type)
- TRIM71 (tripartite motif containing 71)
- XRCC2 (X-ray repair cross complementing 2)
- ZMYND15 (zinc finger MYND-type containing 15)
- ZSWIM7 (zinc finger SWIM-type containing 7)

Identifier: DOID:14227
Parent terms: is a male infertility
Child terms with annotated genes: spermatogenic failure 3 (35); spermatogenic failure 15 (1); spermatogenic failure 4 (3); spermatogenic failure 22 (1); spermatogenic failure 14 (1); spermatogenic failure 23 (1); X-linked spermatogenic failure 2 (1); congenital bilateral absence of vas deferens (2); spermatogenic failure 48 (1); spermatogenic failure 52 (2); spermatogenic failure 50 (1); spermatogenic failure 61 (1); spermatogenic failure 62 (1); spermatogenic failure 60 (1); spermatogenic failure 59 (1); AZOOSPERMIA, OBSTRUCTIVE, WITH NEPHROLITHIASIS (1)
